glycosylphosphatidylinositol-N-acetylglucosaminyltransferase (GPI-GnT) complex
Candidozyma auris, Gene Ontology annotations

An enzyme complex that catalyzes the transfer of GlcNAc from UDP-GlcNAc to an acceptor phosphatidylinositol, the first step in the production of GPI anchors for cell surface proteins. The complex contains PIG-A, PIG-C, PIG-H, PIG-Q, PIG-P, and DPM2 in human, and Eri1p, Gpi1p, Gpi2p, Gpi15p, Gpi19p, and Spt14p in budding yeast.

Identifier: GO:0000506
Synonyms: GPI-GlcNAc transferase complex; GPI-GnT complex; GPI-N-acetylglucosaminyltransferase complex
Parent terms: is a membrane protein complex; is a endoplasmic reticulum protein-containing complex; is a transferase complex; part of endoplasmic reticulum membrane
Aspect: cellular component
Evidence codes: IEA electronic annotation

Genes annotated directly (1):
- B9J08_000749: part of, IEA
